Organism: Mus musculus (genes given as human orthologs)
Source: Harmonizome dataset Allen Brain Atlas Adult Mouse Brain Tissue Gene Expression Profiles
Set type: tissue
Association: gene-tissue associations by differential expression of gene across tissues
Measurement: gene expression by in situ hybridization

High expression (642):
RNF111 TSC1 SERPINB7 PLOD2 SCG5 SLC39A11 GINS1 DOP1A ALDH5A1 PJVK GALM MCRIP1 PAFAH1B3 ASF1A HPF1 ARHGEF15 SEC24A TFF3 PLAU LRFN3 SLC25A10 CENPN GPAT3 STEAP4 GUCY2F
RPS17 AMTN SPG7 PEMT SAR1B UBP1 ATP2C1 LRRC47 PCDHB11 PLD4 KIF13B ASB1 CORIN RRAGB ELAVL2 GPR142 MANSC4 TRIM36 KCNH8 MYRF SPAG4 ADH1C BLTP1 RCAN3 TPMT
C1QB OR2T8 KIFC3 HNRNPC ZSCAN29 RPE65 FGD5 EOGT AMPD3 BBS4 TPD52L3 FGF5 MRPL46 DAP3 PTBP2 GFRAL ADCK1 ZNF454 CCL28 ODF4 LRRC38 ELOVL6 PLOD1 PLEKHM2 CLCN7
HAPLN2 ZFC3H1 N4BP3 SKAP2 WDR64 RPGRIP1L NAP1L3 CCDC66 NUDT22 MVD RNF217 ABHD8 RAC2 TSPAN4 SGPL1 CDH8 ZFPM2 DENND1B CIAO2A MAB21L1 AKNAD1 TNFSF13 TMPRSS12 ANTKMT ATP8B1
OR4D5 PRDX2 KRT84 GP1BB SLC22A3 CAPZA3 TMEM41B MASTL SLC44A2 FDFT1 TMEM126B PYGO1 CEBPG RLIM PRKN GATA5 CCDC120 GIMAP4 SGO1 C19orf44 CRIP3 UGDH MTF2 DNAJC12 CLEC5A
CLCN5 RSPH14 ACY3 HDAC6 GABRA1 GALNTL5 PDSS1 BAP1 COG5 KIF3A UBL3 TSHR OR51I2 SARS1 SLC2A2 IQCF1 MAGEE1 DYNLT4 IDH3G BPNT1 SERPINB8 PDGFRL FNDC8 DYNC2I1 CATSPERG
SELENOI RBPMS2 KRT4 PCM1 NME1 CMA1 TPH2 RS1 RAB31 NUP210 CNTNAP2 TMEM117 SLC25A53 CAMP GLB1L ACAT1 NAV1 GIP FBXO28 C9orf85 CGREF1 PLXNB3 SATB1 CCDC61 ATXN2
CHPF2 TOM1L2 CLSTN3 MID2 USP19 SNRPD3 MANBA ACP6 RAB11A GPR75 MSR1 TRUB1 DMAC2L DECR2 ATRIP PSME1 PAX7 SLC35G2 PMM1 NTRK1 SMG6 PLIN3 MYOM3 RB1CC1 ARID1B
ISCA2 LTN1 NAA16 MME PSME3 CBFA2T2 ARHGEF10 DOK2 DYNLT2B CLASP2 PLSCR5 NKAIN3 TMEM127 GPALPP1 TSPAN32 TNFSF18 IGDCC3 TBCD NMRAL1 EPS15L1 LNPK DCTN4 TSPAN12 GABPA SERGEF
SPINDOC CD84 CCDC25 AKT1 LTA4H MTMR1 DNAJC27 ART3 CRYBA2 AP3B2 ITPK1 TULP3 OSBPL9 RTF1 DLL1 CERCAM RAB22A XBP1 TGDS OFD1 ATPAF2 PCID2 PDCD10 SHOC1 CHSY1
PDZD7 MYF6 DGKQ TUBGCP3 HSPA9 TG STIP1 CASTOR2 TMEM94 HCCS ZFR2 PDZRN4 DDT HAGHL SLC17A8 MSANTD4 RAP1GAP DUSP12 LAX1 ASAH1 TAS2R41 ITGAD NPC1 SLC36A1 PGAM1
IFT88 PCDHA7 ASPA OLFM4 SNTG2 RIT2 LIPN LRAT ARHGAP6 TMEM132C ATG2B TIMM8A ADAM29 HDAC3 OR13C8 RBMS3 MAOB MS4A13 IL15RA B3GNT1 GPR139 AGGF1 HTR1A CRAT VAPB
HK1 CST5 PIGM PLEKHG4 C20orf173 VPS52 FAM228B PRR5L CLK3 GSTO1 PDE7A IL27RA FAM221A ELOVL1 FNDC5 TAFAZZIN PNPT1 LAMP3 TTC34 FMO4 RNF152 SDAD1 SLC6A4 HTR2A CCDC184
AARD USP54 WDR48 IGSF23 PBX3 BDP1 SACK1D PSMG1 DCC SEPTIN2 COPS3 AKAP8 SRFBP1 UNC5B ANAPC5 RGS10 DNAJC25 GUCY2C MGAT4C LYRM4 DCST1 NXPH1 JAM3 LRPAP1 DNAH14
SLC16A5 EFNB1 SHISA2 LHFPL3 ADGRG6 TELO2 FAM124B PPARGC1A SLC32A1 CREBRF PTGES3L MIF TRIM14 MRPL35 NSUN4 BRI3BP SETDB1 ZNF202 ZFP30 ESR2 TGIF2LX GOT1 DTL METTL16 WDR75
VWA5B1 USP40 VPS29 IFIT1 LMLN CCSER1 TRAPPC11 MRPS15 CSF1 NHLH2 UGCG ATG5 HNF1A LPAR1 DHX35 CERT1 BNIPL SCAF11 EXOC3L4 USH2A PPTC7 LTAP1 COPB2 ZSWIM2 TMPRSS5
SLC10A1 PLA1A SNX32 MYSM1 CETN1 EIF3J ERO1A TIMM22 BACE1 SLC7A13 OAT CFI PPP2R5E GOLGB1 COLGALT1 TMCO1 BBX INA CA13 DPP4 SAE1 PRPF40B DNAJA2 PANX1 PSME3IP1
LAT SLCO2A1 TRA2B CFAP221 ORMDL2 SH3GL3 SRPX ARHGEF12 FRY SEMA6A PYGM PHB2 TMOD3 ZFP62 SNX6 CLEC10A MEIS3 DSTYK WDR74 ATP5MC3 TTC12 PGGT1B MGST2 EN1 HSPA12B
UBE3A POP7 KLHL27 PTPN7 AHCYL1 ATP6V0C PDILT NR1H4 SERPIND1 EDN2 SNX33 INAVA TGFBR1 P4HTM NFRKB F2RL2 POLR3K TSR2 TLE5 DACT1 GLB1 BLZF1 ESD MIP SLC2A6
MTHFD2L DTNA SLC71A1 UGT8 RUSC2 CDH5 GPR141 OXSR1 FRYL PTGER1 SLCO3A1 RBFOX2 AIFM1 ZNF641 RIPK2 COQ9 USP39 AURKA GP2 FAN1 ACTR10 PCDHB15 VGLL2 SMAD5 CLPP
ALG5 MED21 COQ4 ADAM7 UACA TM9SF4 ZNF559-ZNF177 MRPS9 SLC25A11 RNF41 FTH1 CFAP107 NT5C3B CNTN4 ADIPOR2 KEAP1 LRRC24 KIAA0930 MKKS LOC101928761 ABCC10 EXOC5 SLC6A1 DNM1L RNF166
CDK16 DPEP3 POC1B FARSB RTRAF CNTRL QNG1 ALDH3A1 AP3M1 ZNF786 TRIM66 ASCC1 HSPD1 SMIM23 CHRNA5 TUBB4A PDXK MORF4L2 MARVELD3 CDH22 PTPN14 DSC2 SOX2 TCERG1 JADE3
STXBP3 SKIC8 TRPM7 PIN1 TYW2 DDX3X MDH1 C1GALT1C1 BLOC1S2 TAB1 EXOC1 ZBED5 NYX HDAC5 CDHR2 PDHX PHLPP1 CERS2 SOS2 CHD2 CHAF1B GPSM3 ZNF639 ARRDC3 CD207
PKD2L1 DGAT1 DUS2 NKAIN2 MAD2L1 LINGO4 H2AZ2 RAD51D NAP1L2 YEATS2 RASA2 LETM1 SNAPC1 NRF1 ZFYVE16 CYTH1 LEO1 AASDHPPT C1QTNF7 HSD17B12 KCND3 ZMYND15 RPRD1A PGGHG TP53
CDS2 RPS27A NCAM1 CDC6 UCN PARPBP CLPX RASGRP3 POU2AF3 ANGPTL1 ANKRD34B ZFP2 CA3 ALLC ROPN1L COX4I2 ABAT MEPE PGD CCDC63 NME5 FAM184A C4orf46 AHCTF1 GRK2
SLC5A6 CRYGN PPP2R1A LRP1B STARD9 TONSL NPHP3 SYNJ2BP PPP1R3D AP2A1 CEP162 RALGPS1 LCTL CTNNA3 HAUS4 SOX9 YARS2

Low expression (496):
HAUS7, ETFBKMT, MFAP2, YPEL1, ZNF613, CRB2, PODN, CXCL17, COL23A1, TRIB1, PROS1, FAM20A, SLC15A2, HYCC1, SYNGR4, TM9SF1, LIPK, FBXO47, SLK, CLCA1, NUDT13, PHF21A, SOST, TMEM37, XPA,
POLR1F, HEG1, TTLL6, NINJ2, ANKRD22, MRPS18C, SERPINB2, ARHGEF26, CBX2, METTL23, PTGR1, CPA1, CCDC9, KRCC1, SH3D19, IL17RD, SLC50A1, TBC1D10A, MED25, EYA1, LCA5L, SERPINA6, FAM131A, RFX2, DUSP29,
USP15, HOXC10, SLC39A8, FBP1, ZNF467, MORN5, FADD, ZNF14, MOB3C, FNDC7, SERINC4, ATP4B, PHTF1, APOBEC3B, DDX46, CCDC154, IQGAP2, PKN2, DHX33, TTC28, PARP9, ANKDD1B, SFTPA1, TPP1, ESRP1,
CASP3, ISLR, XYLB, SERTAD1, LCN10, ETV1, REEP6, TMT1B, EGLN2, OBSCN, MTG2, NHSL1, HBEGF, IL1A, RAB17, TRIM54, SORCS2, GET4, MMP25, TNFRSF25, FAM90A1, PCDHGC5, ZBTB10, ZNF334, SP6,
IFT54, SPMIP10, CYB5D2, PPP1R3G, EIF6, GPN2, CCDC12, MCEE, CTSW, BHLHA9, POP1, ROBO2, DMRT1, LOC728763, AQR, PLXND1, UGT2A3, DPEP1, SPOCK1, SPATA2L, HEYL, TRIM31, NCOA2, USP1, TMEM221,
GYPC, TTI2, ZBTB35, SDS, KLF8, AFP, CIZ1, SLC30A8, MED26, ARHGAP30, NPPC, ERRFI1, ERLEC1, TCAP, DERL2, NDUFS4, MARK3, THAP12, FBXL18, PHTF2, DDO, LMAN2L, PRELID2, SSH1, VGLL1,
GCC2, RPL37, BCL2L11, OLR1, CD7, APOA2, TMEM181, GNRH1, COL7A1, EGR1, HPD, SLC4A11, RPL27, GRK1, BHLHA15, SERPINB9, CCDC33, ECM2, PKD1L3, ITGB1BP2, CYSLTR2, TNNI2, GRIK4, MAP3K14, ACE2,
SH2D4B, RALY, ATP6V1F, TCL1A, SLC44A4, NSMCE4A, SMO, SMIM24, RNF213, NOC2L, MANBAL, CPN1, TIA1, VPS16, DRC5, FAAP24, ACTRT2, SPP2, SCAMP2, FBXL20, EIF3B, ZC3H12B, FCRL1, MALT1, TIAM2,
ADRB2, C2, APOF, NAB2, CD79A, KCNG3, POR, C3, TOB2, TBX6, HYCC2, SPAG8, MTMR2, ECD, IQGAP3, PRDX6, BRIX1, SLC33A2, RBM47, CALML4, ITGAX, PEAK1, PRR5, SPMIP5, ZCCHC24,
THBS1, VEGFC, INO80, TMEM88, SOWAHA, POLR3E, ITPKA, NEUROD2, RSL24D1, FSCN3, RGS19, THEM5, RSPO2, CRLF1, SP110, UNC5C, PEBP4, OXGR1, MORN2, SNTA1, CCDC157, AMBRA1, RTBDN, PCDHGB6, SF3B3,
CLRN1, C11orf96, KCNMB4, PLA2G10, ZGRF1, ANKRD2, ZNF282, ATL2, STOX1, ICAM5, LUC7L, TXLNB, TNFAIP8, METTL4, RILP, C9orf78, NPL, LRRC2, OCRL, CNTF, ELOVL3, SCGB1A1, DDX51, OBP2B, CHP2,
CDK20, SMYD5, GFY, CYP8B1, FEZF2, CREB3L4, PDZD8, LEFTY1, ZC3H18, LRRC66, FAM171A2, DHRS7, F10, GTF2E2, CFLAR, ZIC1, RBM20, HORMAD2, SUN5, HABP2, TSSK2, CFAP54, APOC4, LRRK2, HSD17B1,
VMA22, RIBC1, RASSF9, UBTD1, LPAR4, MPIG6B, EBNA1BP2, ATXN3, CD93, GPR88, RNPS1, ITPRID1, TKTL2, U2AF2, DUSP4, TNFAIP6, TMEM164, IL31RA, MYADM, LRP4, TAL2, RAB5IF, MLEC, MET, GPT,
ZPLD1, SMARCC1, TPK1, IGFN1, SLC35B3, CALHM6, SLAMF6, TCP1, HOXC8, OR6F1, RBM12, EXTL3, IL17RA, FHAD1, CIB4, FZD5, TAP1, CYP3A7, GABRA5, TMEM196, LPAR2, TEP1, RAB3D, SH3BP2, LCN12,
SPON2, SMYD4, ASRGL1, AIF1L, COQ8B, SYPL2, NQO1, TRIB2, TTR, SEC16B, GDF6, MEDAG, VGLL4, FTSJ1, EGFL6, DNASE2B, ZBTB37, HEBP1, MAGEA11, TIPE2, ICAM2, CCDC182, PEX6, TCOF1, SOFU1,
CSAD, C8A, MAIP1, MMD, CD28, FIRRM, NCF1, KRT7, THAP11, S100A13, CLBA1, BTG3, AADAT, CYRIB, HECA, CERS6, CPXM2, GRAP2, CLHC1, TOR1B, NOL11, OR7C2, ATP6V1C1, GPX6, KY,
NPBWR1, SSC5D, GATA4, USP30, MTMR4, TAAR2, MYOC, CDX1, TFDP1, KLHL31, CCDC80, GDPGP1, RBM46, BCDIN3D, DVL2, CWC27, TTC16, PDE6A, PWP1, ADAM15, DNAJC28, PIK3CG, LYG2, MRPL53, KCTD2,
DSC1, FBXO22, FAM81A, OXCT1, TXNL4B, MVP, MEI4, PI16, LIPM, PSMD11, CHTF8, PLCH2, PLEKHF1, PIK3R6, DAB2, GARIN5B, GJA3, FURIN, TTC8, GSTO2, RCOR2, GEMIN8, RASA3, NOTUM, ZNF623,
ORAI3, GLIPR2, PLA2G15, CEP89, FAM110A, HIPK1, COXFA4L3, CFAP53, KRT76, RSPO1, SACK1F, NAGLU, ZC3H4, AEBP1, KCTD15, TXNDC9, ZNF839, SERTAD2, ASIC5, PHYHIP, ADAMTS13, FKBP14, CCR5, GSTM5, LCAT,
ARHGEF18, CDHR5, IFRD1, CLCA2, TGM1, PNRC2, OLFML2B, GULP1, NFXL1, TSLIG3A, STXBP5L, SYNDIG1L, FAM178B, USP43, MCCC2, MSC, DDX56, XPO5, PTPRR, CENPM, PMPCA

Set: Ventral tegmental nucleus
A nucleus of brain that is part of a ventral tegmental area. (Uber Anatomy Ontology, UBERON_0002438)
